Organism: Rattus norvegicus
Source: Alliance of Genome Resources disease annotations
Evidence codes: IEA electronic annotation; IEP expression pattern

Associated genes (22):
- Ace2 (angiotensin converting enzyme 2): marker, IEP PMID:33364953
- Acp5 (acid phosphatase 5, tartrate resistant): marker, IEP PMID:33364953
- Agtr1a (angiotensin II receptor, type 1a): marker, IEP PMID:33364953
- Agtr2 (angiotensin II receptor, type 2): marker, IEP PMID:33364953
- Alpl (alkaline phosphatase, biomineralization associated): marker, IEP PMID:33364953
- Ctsk (cathepsin K): marker, IEP PMID:33364953
- Cxcl3 (C-X-C motif chemokine ligand 3): marker, IEP PMID:33364953
- Ifnl1 (interferon, lambda 1): implicated via orthology, IEA based on IFNL1 (Hsa)
- Il10 (interleukin 10): marker, IEP PMID:26270535; IEP PMID:33364953
- Il1b (interleukin 1 beta): marker, IEP PMID:33364953
- Il6 (interleukin 6): marker, IEP PMID:33364953
- Itgav (integrin subunit alpha V): marker, IEP PMID:33364953
- Mas1 (MAS1 proto-oncogene, G protein-coupled receptor): marker, IEP PMID:33364953
- Mmp2 (matrix metallopeptidase 2): implicated via orthology, IEA based on MMP2 (Hsa) | marker, IEP PMID:33364953
- Mmp9 (matrix metallopeptidase 9): marker, IEP PMID:33364953
- Oscar (osteoclast associated Ig-like receptor): marker, IEP PMID:33364953
- Pparg (peroxisome proliferator-activated receptor gamma): marker, IEP PMID:33364953
- Tnf (tumor necrosis factor): marker, IEP PMID:26270535; IEP PMID:33364953
- Tnfrsf11a (TNF receptor superfamily member 11A): marker, IEP PMID:33364953
- Tnfrsf11b (TNF receptor superfamily member 11B): marker, IEP PMID:33364953
- Tnfsf11 (TNF superfamily member 11): marker, IEP PMID:33364953
- Vtn (vitronectin): marker, IEP PMID:33364953

Further genes annotated to more specific terms (80):
- Ly6cl1 (Ly6-C antigen like 1)
- Col1a2 (collagen type I alpha 2 chain)
- Pdlim4 (PDZ and LIM domain 4)
- Runx2 (RUNX family transcription factor 2)
- Nrip1 (nuclear receptor interacting protein 1)
- Calcr (calcitonin receptor)
- Pth (parathyroid hormone)
- Mtnr1a (melatonin receptor 1A)
- Pls3 (plastin 3)
- Dspp (dentin sialophosphoprotein)
- Notch2 (notch receptor 2)
- Bglap (bone gamma-carboxyglutamate protein)
- Slc34a1 (solute carrier family 34 member 1)
- Myc (MYC proto-oncogene, bHLH transcription factor)
- Banf1 (barrier to autointegration nuclear assembly factor 1)
- Lmna (lamin A/C)
- Gc (vitamin D binding protein)
- Bcl2 (BCL2, apoptosis regulator)
- Vdr (vitamin D receptor)
- Ciita (class II, major histocompatibility complex, transactivator)
- Nherf2 (NHERF family PDZ scaffold protein 2)
- Mir152 (microRNA 152)
- Igfbp3 (insulin-like growth factor binding protein 3)
- Igf1 (insulin-like growth factor 1)
- Gh1 (growth hormone 1)
- Igf1r (insulin-like growth factor 1 receptor)
- Ly6al (lymphocyte antigen 6 complex, locus A-like)
- Pdzk1 (PDZ domain containing 1)
- Ly6al1 (lymphocyte antigen 6 complex, locus A like 1)
- Bmp15 (bone morphogenetic protein 15)
- Ager (advanced glycosylation end product-specific receptor)
- Cftr (CF transmembrane conductance regulator)
- Gstp1 (glutathione S-transferase pi 1)
- Tnfrsf1b (TNF receptor superfamily member 1B)
- Bax (BCL2 associated X, apoptosis regulator)
- Ptger4 (prostaglandin E receptor 4)
- Irak3 (interleukin-1 receptor-associated kinase 3)
- Tgfb1 (transforming growth factor, beta 1)
- Mill1 (MHC I like leukocyte 1)
- Ghr (growth hormone receptor)
- Nfatc1 (nuclear factor of activated T-cells 1)
- Ptk2b (protein tyrosine kinase 2 beta)
- Ifngr1 (interferon gamma receptor 1)
- Fgf23 (fibroblast growth factor 23)
- Sh3bp2 (SH3-domain binding protein 2)
- Igf2 (insulin-like growth factor 2)
- Golm1 (golgi membrane protein 1)
- Cxcr4 (C-X-C motif chemokine receptor 4)
- Nherf1 (NHERF family PDZ scaffold protein 1)
- Cyp19a1 (cytochrome P450, family 19, subfamily a, polypeptide 1)
- Esr2 (estrogen receptor 2)
- Irs2 (insulin receptor substrate 2)
- Ace (angiotensin I converting enzyme)
- Nherf4 (NHERF family PDZ scaffold protein 4)
- Il1rn (interleukin 1 receptor antagonist)
- Hif1a (hypoxia inducible factor 1 subunit alpha)
- Slc6a14 (solute carrier family 6 member 14)
- Irs1 (insulin receptor substrate 1)
- Mapk14 (mitogen activated protein kinase 14)
- Il1a (interleukin 1 alpha)
- Slc10a7 (solute carrier family 10, member 7)
- Esr1 (estrogen receptor 1)
- Lepr (leptin receptor)
- Bmp2 (bone morphogenetic protein 2)
- Cyp17a1 (cytochrome P450, family 17, subfamily a, polypeptide 1)
- Foxl1 (forkhead box L1)
- Sod2 (superoxide dismutase 2)
- Mmp14 (matrix metallopeptidase 14)
- Mafb (MAF bZIP transcription factor B)
- Pcna (proliferating cell nuclear antigen)
- Col1a1 (collagen type I alpha 1 chain)
- Id4 (inhibitor of DNA binding 4)
- Sirt1 (sirtuin 1)
- Lep (leptin)
- Ly6i (lymphocyte antigen 6 complex, locus I)
- Gsr (glutathione-disulfide reductase)
- Copb2 (coat protein complex I subunit beta 2)
- Lrp5 (LDL receptor related protein 5)
- Atp6v1h (ATPase H+ transporting V1 subunit H)
- Ar (androgen receptor)

Disease: bone resorption disease
A bone remodeling disease that results in an abnormal decrease of bone density or mass.
Identifier: DOID:0080011
Synonyms: Bone Resorption; Bone Resorptions; Osteoclastic Bone Loss; Osteoclastic Bone Losses
Parent terms: is a bone disease; is a bone remodeling disease
Child terms with annotated genes: cherubism (1); osteoporosis (81); Osteolysis (6)
